Streptomyces griseus subsp. griseus NBRC 13350: curated Gene Ontology annotations
Source: UniProt-GOA
Evidence codes: EXP inferred from experiment; IDA direct assay; IPI physical interaction; ISS sequence or structural similarity; TAS traceable author statement

negative regulation of DNA-templated transcription (biological process, GO:0045892)
- bldD (HTH cro/C1-type domain-containing protein): involved in, EXP PMID:15601697

sesquiterpene biosynthetic process (biological process, GO:0051762)
- gcoA ((+)-caryolan-1-ol synthase): involved in, IDA PMID:21693706

sesquiterpenoid biosynthetic process (biological process, GO:0016106)
- gcoA: involved in, IDA PMID:21693706

terpene metabolic process (biological process, GO:0042214)
- SGR_1268 (Geranyl diphosphate 2-C-methyltransferase): involved in, ISS PMID:18492804
- SGR_1269 (Terpene synthase): involved in, ISS PMID:18492804; involved in, ISS

C-methyltransferase activity (molecular function, GO:0008169)
- SGR_1268: enables, ISS PMID:18492804

S-adenosylmethionine-dependent methyltransferase activity (molecular function, GO:0008757)
- SGR_1268: enables, ISS PMID:18492804

copper ion binding (molecular function, GO:0005507)
- griE (Copper chaperone GriE): enables, TAS PMID:16282322
- griF (Grixazone synthase): enables, IDA PMID:16282322

hydrolase activity, acting on carbon-carbon bonds, in ketonic substances (molecular function, GO:0016823)
- gcoA: enables, IDA PMID:21693706

identical protein binding (molecular function, GO:0042802)
- glkA (Glucokinase): enables, IPI with UniProtKB:B1VZT1 PMID:22101842

magnesium ion binding (molecular function, GO:0000287)
- gcoA: enables, IDA PMID:21693706

manganese ion binding (molecular function, GO:0030145)
- gcoA: enables, IDA PMID:21693706

o-aminophenol oxidase activity (molecular function, GO:0050149)
- griF: enables, IDA PMID:16282322

sesquiterpene synthase activity (molecular function, GO:0010334)
- gcoA: enables, IDA PMID:21693706

terpene synthase activity (molecular function, GO:0010333)
- SGR_1269: enables, ISS PMID:18492804; enables, ISS

extracellular region (cellular component, GO:0005576)
- SGR_5809 (Aminopeptidase S): located in, EXP PMID:8665903; located in, EXP PMID:2503378
